Disease: Delinquent behavior
Species: Homo sapiens
Database: DisGeNET, all sources
UMLS: C0522174
Class: Mental or Behavioral Dysfunction

Score below 0.1, mostly text-mined (17):
- DRD4 (dopamine receptor D4)
- DRD2 (dopamine receptor D2)
- MAOA (monoamine oxidase A)
- SLC6A4 (solute carrier family 6 member 4)
- GABRA2 (gamma-aminobutyric acid type A receptor subunit alpha2)
- ALDH2 (aldehyde dehydrogenase 2 family member)
- BDNF (brain derived neurotrophic factor)
- DBI (diazepam binding inhibitor, acyl-CoA binding protein)
- ACE (angiotensin I converting enzyme)
- MAOB (monoamine oxidase B)
- SLC6A3 (solute carrier family 6 member 3)
- WASF1 (WASP family member 1)
- USE1 (unconventional SNARE in the ER 1)
- CTNNBL1 (catenin beta like 1)
- PRM3 (protamine 3)
- UBE2Z (ubiquitin conjugating enzyme E2 Z)
- FTO (FTO alpha-ketoglutarate dependent dioxygenase)
